Organism: Homo sapiens
Source: Harmonizome dataset COMPARTMENTS Text-mining Protein Localization Evidence Scores
Set type: cellular component
Association: protein-cellular component associations from automated text-mining of biomedical literature
Measurement: association by text-mining

Genes (561):
TTN, TNNT2, TNNI3, TPM1, NEB, MYBPC3, MYOM2, MYOT, OBSCN, MYH6, MYBPC2, LDB3, MB, MYH7, CSRP3, FLNC, DMD, VCL, CAPN3, MYOZ1, MYPN, ACTN2, MYOZ2, TCAP, DNAH8,
MYL2, MYL3, TNNI1, NEBL, MYOM1, CRYAB, FABP3, ANKRD1, ANKRD2, NPPB, TPM2, PDLIM3, PRKAG2, SYNM, TPM3, BAG3, TRIM63, GATA4, ACTC1, CAST, CMYA5, MYBPC1, UNC45B, MYOD1, CASQ2,
FHL2, GSN, NPPA, CKM, CASQ1, DES, ANK1, RYR1, PYGB, CTNS, PYGL, PYGM, FN1, DYSF, TMOD4, CALM2, CALM3, CALM1, TNNT3, MYOG, CRP, PLN, HSPB2, ACTA1, MYL12A,
SMYD1, MYLK, TRIM32, TRIM55, MYL1, CFL2, PNMA2, PALLD, MEF2C, CAV3, DNM2, FBXO32, TLN2, GJA1, TMOD1, DAG1, MGAM, S100A1, OBSL1, TNNI2, MYOZ3, NRAP, RBM20, RBM24, GFAP,
MYOM3, CAPN2, MEF2A, SRF, ACTG1, TRIM54, CAVIN4, TBX5, CAPZB, FHL1, TNNT1, ENO3, SPTB, PKLR, MYBPH, PDE5A, FHOD3, PVALB, RYR2, EDN1, CACNA1S, PKM, MSTN, MMP10, PARVB,
LCN2, QDPR, ITGA2B, LIMS2, ANKRD23, PFKM, SELENON, SGCD, ALB, LIMS3, NCKIPSD, JPH2, PIK3C2A, CAPZA3, ILK, STAC3, TRDN, TCEA3, SIMC1, ATP2A2, BAG1, CCDC9B, MYOCD, MIR22, CAPZA2,
C16orf82, MYEF2, NEXN, CTAG2, MYH3, MEF2D, IKZF3, PAPPA, MESP1, MYO1A, GDF15, FBXL22, LMNA, LRTM1, FKTN, GOT2, FKRP, MYH1, ANK2, MYO5A, CALD1, SMYD5, SYNPO2, CALR3, BAG2,
DMPK, TMBIM4, SMYD4, TLN1, PDLIM5, MYL5, YIPF1, MYL6B, BBOX1, HSPB7, LRRC39, CTSS, TCF15, SRI, SMYD2, ZYX, MYF5, RCAN1, DCTN4, NBR1, SRC, CST3, CA3, KCTD6, MYH2,
LMOD3, FLNA, LGALS3, CAMK2D, POMK, RDH11, PXN, ANK3, XIRP1, LRRC10, CDH2, IGF1, IGFN1, SORBS1, TNNC1, MLC1, RAVER1, BMP10, AK1, FRG1, PRKD1, ITGB1, SORBS2, XIRP2, RIPK4,
ACE, SGCG, INMT, HAND2, FBP1, CKMT2, ZFPM1, CSN1S1, INS, TPM4, JMJD6, ATP12A, AHNAK2, ACHE, ATP4A, ADM, FERMT2, NEURL1, BCHE, TXLNB, CAND2, MMP2, MYO1B, LAMP2, AKT1,
GATA6, CNBP, PARVA, C1QTNF3, MYH8, MYLK2, CS, SLC8A1, FEN1, ALPK3, BCO2, GNE, EMD, TRIM72, ENTREP3, RCAN3, PGAM2, AHNAK, AKAP1, NEURL2, HES3, LMCD1, TYRO3, HSP90AA1, GPX5,
FTL, FTH1, DHX40, GPX4, MTM1, GMEB1, FMN1, ELP1, GPX1, ENHO, USP13, BPGM, PGAM1, VPREB1, YIPF2, CRIP3, MYO1H, DSP, TAFAZZIN, CASP3, MYH9, PURB, TAGLN, GLB1, ACP3,
SGCA, CAMK2G, TBL3, RNF25, CSNK1A1, ACTN1, BIN1, MTOR, ANXA6, KCNE5, PDHX, HSPB3, SVIL, COL13A1, PKNOX1, LCN8, CCR10, PAX7, CTSL, DST, MEX3D, SCN4A, CKMT1B, ISL1, HS3ST1,
UBE2V2, IFNG, ARHGEF3, TMOD3, TBL2, EMP3, PXT1, PROK2, ZRANB2, CD40LG, MYO18B, ZC3H13, MYH13, COPG1, GNS, DPEP1, SHC2, RHOA, KIFBP, CCT2, NUAK1, NUAK2, COMT, SHB, TNN,
MEI1, FPGT, GOT1, INTU, PTER, SULT2B1, LGALS2, KCNE4, IL18, CACNA2D1, PDLIM1, MPV17L, CSRP2, NES, NFATC4, PDLIM2, QRSL1, KHDRBS3, SDSL, AKAP7, RCAN2, TEAD1, RBBP9, MYL12B, PDE4DIP,
PMP2, PDE3A, LIM2, MYH15, AMH, HDAC7, RTN2, IL33R, SCG3, CMKLR2, SPTBN1, OR10T2, RILPL2, PREB, PROS1, MPO, SIGLEC10, COPB2, PGM5, MMP28, PTK2, MYO18A, HAVCR1, LSS, MYH7B,
FBXO11, MYF6, AGL, SEC23B, ADGRL4, PDCD1, RER1, CD47, APOBEC2, ERG, TRIP6, CHEK2, CHRDL1, GRB10, KCNAB2, MED12, PCM1, USF2, RACK1, SIVA1, NKX2-5, EP400, CCR1, LHB, RCN1,
GLE1, TAC1, PTK7, PLAG1, SNTG1, ACVR2B, NPY, SPEG, FANCB, BET1, LXN, MYO6, DYRK1B, BCAN, UQCRC1, NOS1, FABP9, CAPNS1, MYH11, BHLHE22, LAMA3, SLC3A2, SUB1, UTRN, MYLK3,
GAL, AMPD3, MAST4, GMDS, DSCAM, DPF2, FXYD5, FXR2, VIP, AMPD1, MYO15A, IBSP, AMPD2, DSE, NDUFA9, DSTN, TRIM37, LAMA2, SDC4, AKR1A1, ATP5F1A, MVK, PTBP1, MYH10, NT5C,
SNTA1, NCK2, NCK1, MLLT1, PLEC, PIWIL1, REN, AKAP12, KLF4, LTBR, P4HTM, ALDOA, HMOX2, ARHGAP21, HBE1, CTNNB1, MAP1LC3C, ASPN, SLC4A1, POTEI, ACT, POTEF, STAB2, MYO10, GAA,
EPO, CPA6, ALPG, ALPL, ALPP, ITGA5, TES, SLC71A1, MLPH, KCNQ2, ACTG2, MYO1E, MYO1C, TAGLN3, DAB2, CXCL10, UMOD, PARG, PGLYRP1, GRAP2, HK1, ACTB, RAB35, ACTA2, PKN1,
E2F3, ACD, MYL6, CPB1, SDHA, PITX2, CALCA, HAX1, CKMT1A, LPA, ITGA4, HSPB8, DLD, SCN2A, DNAJB6, SNORA29, LARS1, RAPSN, ENO2, CENPF, RANBP9, CKB, FKBP1B, LBP, ARHGEF25,
CA2, PGK1, PDE4A, CTU2, CAPZA1, INHBA, SHOC2, PPP3CB, CAMK2B, CAT, PLAT

Gene set: contractile fiber part
Any constituent part of a contractile fiber, a fiber composed of actin, myosin, and associated proteins, found in cells of smooth or striated muscle. (Gene Ontology, GO_0044449)
